Organism: Mus musculus
Source: miEAA, miRPathDB GO Cellular component mature

microRNAs (7):
mmu-miR-1960, mmu-miR-206-3p, mmu-miR-27a-5p, mmu-miR-3080-3p, mmu-miR-369-5p, mmu-miR-378b, mmu-miR-540-5p

microRNA set: cytosol
